Set: GPBP1
Species: Homo sapiens
Database: Enrichr library BioPlex 2017
Set type: proteins that physically interact with the named protein or belong to its complex
Resource: http://bioplex.hms.harvard.edu/

Genes (14):
- CRYAB (crystallin alpha B)
- DUSP14 (dual specificity phosphatase 14)
- EIF3A (eukaryotic translation initiation factor 3 subunit A)
- EIF3C (eukaryotic translation initiation factor 3 subunit C)
- EPB41L5 (erythrocyte membrane protein band 4.1 like 5)
- H1-5 (H1.5 linker histone, cluster member)
- HEPHL1 (hephaestin like 1)
- LRRC15 (leucine rich repeat containing 15)
- OTUB2 (OTU deubiquitinase, ubiquitin aldehyde binding 2)
- PKP3 (plakophilin 3)
- PLCD1 (phospholipase C delta 1)
- SELENBP1 (selenium binding protein 1)
- SERPINB5 (serpin family B member 5)
- SLX1A (structure-specific endonuclease subunit SLX1A)
